# nuclear heterochromatin

Organism: Homo sapiens
Source: miEAA, miRPathDB GO Cellular component mature

microRNAs (11):
hsa-miR-186-5p hsa-miR-200c-3p hsa-miR-19a-3p hsa-miR-200b-3p hsa-miR-548at-5p hsa-miR-484 hsa-miR-193b-3p hsa-miR-524-5p hsa-miR-155-5p hsa-miR-548as-3p hsa-miR-138-5p
